Organism: Rattus norvegicus
Source: TISSUES (Jensen lab), experiments channel; confidence from 1 to 5
Aspect: BrendaTissueOBO

Genes annotated directly: confidence 2, Array (704):
Abracl, Acaa2, Acadl, Acat2, Acly, Acot7, Acsl4, Acsl5, Actg2, Add1, Adh4, Adipor2, Agrn, Agtr1a, Ahnak, Ak3, Akap12, Akip1, Akr1b1, Akr7a2, Akt1, Alas1, Aldh7a1, Amfr, Anapc5,
Ankrd1, Anxa5, Anxa6, Aopep, Ap2a2, Ap2b1, Ap2m1, Ap2s1, Apex1, Aph1a, Aplp2, Arf1, Arf5, Arf6, Arl1, Arl3, Atp1a1, Atp1b1, Atp1b3, Atp2a2, Atp5f1a, Atp5f1d, Atp5if1, Atp5mc1, Atp5mc2,
Atp5pd, Atp5pf, Atp6ap1, Atp6v1a, Atp6v1d, Atp6v1f, Atrn, Azin1, B2m, Bad, Bcar1, Becn1, Bex3, Blmh, Bnip3l, Brcc3, Bsg, Btg2, Btg3, Bud31, C17h5orf24, C1qbp, C1r, C1s, Cabin1,
Cacna2d1, Cald1, Calm1, Camk2d, Cand1, Capg, Capn2, Capza1, Capza2, Cast, Cavin3, Cbfb, Ccn1, Ccnd2, Ccnd3, Ccng1, Ccnl1, Cct3, Cd200, Cd47, Cd48, Cd63, Cd82, Cd9, Cdc37,
Cdc42ep3, Cdh2, Cdk4, Cdk5rap3, Cebpb, Cebpd, Celf1, Chmp1a, Chmp2a, Churc1, Ciao2b, Cited2, Clns1a, Clta, Cltb, Cltc, Cmtm6, Cnbp, Cnn1, Cnn3, Cnp, Cnpy2, Col11a1, Col12a1, Col4a5,
Col5a1, Comt, Copb1, Copb2, Cops8, Copz1, Copz2, Cox5b, Cox7a2l, Cox7b, Coxfa4, Cpe, Cpq, Cr1l, Crip2, Cript, Csde1, Csnk2b, Csrp2, Cst3, Cstb, Ctbp1, Ctbs, Ctdsp1, Ctsb,
Ctsd, Ctsh, Ctsl, Cuta, Cyb5a, Cyb5r3, Cyba, Cyc1, Cycs-ps9, Cyp51, Dad1, Dars1, Dbi, Dbn1, Dcaf6, Dcakd, Dclk1, Dcn, Ddah1, Ddit3, Ddost, Ddt, Ddx21, Ddx39b, Ddx3x,
Ddx46, Decr1, Dhx9, Dkc1, Dlst, Dnaja1, Dnaja2, Dnajb1, Dnajc5, Dusp1, Dusp6, Dync1i2, Dync1li2, Dynlrb1, Dynlt1, Eci1, Edf1, Eftud2, Egr2, Ehmt2, Eif2b1, Eif2b3, Eif2s1, Eif3b, Eif3d,
Eif3m, Eif4a2, Eif4e2, Eif4h, Eif5, Eif5b, Eln, Elob, Eloc, Elovl5, Emd, Ergic1, Erp29, Errfi1, Etfa, F2r, Fabp5, Fam162a, Fblim1, Fbln5, Fcgrt, Fdft1, Fdx1, Fhl2, Fis1,
Fkbp2, Fkbp4, Flnc, Flot1, Fnta, Foxs1, Fst, Fuca1, Furin, Fzd1, Fzd2, G0s2, G3bp2, G6pd, Gaa, Gabarap, Gabarapl2, Gadd45a, Gas6, Gclm, Gde1, Ggcx, Glod4, Glud1, Glul,
Gnb1, Gnb2, Gng10, Gng8, Gnl3, Gnptg, Gns, Got2, Gpc6, Gpr176, Gpx4, Gpx7, Grb10, Grina, Grn, Grpel1, Gsta1, Gstm3-2, Gsto1, Gstp1, Gucy1b1, Gyg1, H2az1, Hadha, Hadhb,
Hdac2, Hdlbp, Hgs, Hibadh, Higd1a, Higd2a, Hikeshi, Hmbs, Hmgb1-2, Hmgcs1, Hmox1, Hnrnpa1, Hnrnpf, Hnrnpk, Hnrnpu, Hprt1, Hs6st1, Hsd17b12, Hsd17b4, Hspa1a, Hspa1b, Hspa9, Hsph1, Huwe1, Hyou1,
Icam1, Id1, Id2, Idh1, Idh2, Ier3, Ifitm3, Ifrd1, Igf1, Igfbp3, Il15, Il1rl1, Il33, Il6, Insig1, Ipo7, Itga1, Itm2b, Itpr1, Jag1, Jph2, Jun, Junb, Kank2, Kars1,
Kctd13, Kiaa0930, Klf10, Klf6, Klf9, Krtcap2, Lamp1, Lamp2, Lbh, Ldhb, Lgals3, Lims1, Lipa, Lmna, LOC100911361, LOC102555086, LOC103690022, Lpl, Lrpap1, Lta4h, Lum, Lxn, Lypla1, Macroh2a1, Maea,
Maf, Man2b1, Maoa, Map1lc3a, Map1lc3b, Map2k1, Map2k2, Mapk14, Mapk3, Mapk6, Mapk9, Marcks, Matr3, Mdh1, Mdm2, Metrnl, Mfge8, Mgat1, Mgst1, Micos13, Mif, Minpp1, Mmadhc, Mmp14, Mmp2,
Mmp23, Morf4l2, Mpc1, Mrfap1, Mrpl13, Mrpl23, Mrpl3, Msmo1, mt-Nd1, mt-Nd5, Mt2, Mta1, Mtarc2, Mtch2, Mtdh, Myadm, Myc, Myl12b, Naa20, Nap1l1, Napa, Ncam1, Nckap1, Ndrg2, Ndufa3,
Ndufa5, Ndufa6, Ndufa8, Ndufaf3, Ndufb10, Ndufb11, Ndufb2, Ndufb3, Ndufb5, Ndufb6, Ndufb9, Ndufc1, Ndufc2, Ndufs4, Ndufs8, Ndufv2, Nedd4, Nedd8, Nek7, Nenf, Nfe2l2, Nfix, Ninj1, Nme1, Nmt1,
Nnt, Npepps, Nppa, Nptx2, Nr4a1, Nras, Nrg1, Nrp1, Nsfl1c, Nucb1, Nucleolin, Nudc, Nudt4, Nup58, Nup62, Oat, Odc1, Olr1, P3h4, Pafah1b1, Papola, Papss1, Park7, Pawr, Pcna,
Pcolce, Pdap1, Pdcd10, Pde4b, Pdgfra, Pdha1, Pdhb, Pdia3, Pdia4, Pdlim1, Pdlim3, Pdlim5, Pdpn, Pea15, Pelo, Pfkp, Pfn1, Pgrmc1, Phax, Phb2, Phgdh, Pigr, Pitpnb, Pja2, Pkm,
Plat, Plin2, Plod1, Plod3, Plpp1, Plrg1, Pmpcb, Pnrc1, Pnrc2, Polr1d, Polr2f, Polr2g, Pomp, Ppdpf, Ppil3, Ppm1a, Ppm1b, Ppp1ca, Ppp1cb, Ppp1cc, Ppp1r15a, Ppp2ca, Ppp2cb, Ppp2r1a, Ppp2r2a,
Prdx1, Prdx2, Prdx3, Prickle2, Prkar1a, Prmt1, Prnp, Pros1, Prpsap1, Prr13, Prss35, Psat1, Psma1, Psma3, Psma4, Psma5, Psma6, Psma7, Psmb1, Psmb2, Psmb3, Psmb6, Psmc1, Psmc2, Psmc3,
Psmc4, Psmc5, Psmd1, Psmd11, Psmd13, Psmd2, Psmd4, Psme1, Psme2, Ptbp1, Ptbp3, Ptgfrn, Ptk2, Ptms, Ptov1, Ptp4a2, Ptpn1, Pttg1ip, Pygb, Rab10, Rab11a, Rab11b, Rab28, Rabac1, Rabggtb,
Rac1, Raf1, Rala, Ralb, Ralbp1, Rap1b, Rasl11b, Rbbp7, Rbp1, Rbpms, Rcn2, Rcn3, Rgcc, Rheb, Rhoa, Rhob, Rhoc, Rnf130, Rnh1, Rpn1, Rpn2, Rpp21, Rraga, Rtcb, Runx1,
Ryk, S100a4, Samd1, Sart1, Sdc1, Sdc2, Sdc4, Sdcbp, Sdha, Sec11a, Sec31a, Sec62, Selenow-2, Sem1, Serbp1, Serinc3, Serp1, Serpinb9, Serpine1, Sfpq, Sfxn1, Sfxn3, Sin3b, Slc12a4, Slc25a1,
Slc25a11, Slc25a3, Slc25a5, Slc2a1, Slc35b1, Slc3a2, Slc6a17, Slc7a1, Slc7a5, Slit3, Smad2, Smarcb1, Smc4, Smn1, Snd1, Snf8, Snrpd3, Snrpn, Snx4, Sod1, Sod3, Sort1, Spry1, Sri, Srsf11,
Srsf2, Srsf5, Ssb, Ssr3, St6gal1, Stmn1, Stmp1, Stx5, Sub1, Suclg1, Taf10, Taldo1, Tars1, Tbc1d23, Tcf21, Tecr, Tex261, Tfpi, Thy1, Tjp1, Tkt, Tle5, Tln1, Tmbim6, Tmed10,
Tmem47, Tmsb15b2, Tnfrsf11b, Tnk2, Tnnt2, Tns3, Tomm6, Tor1aip1, Tpm3, Tpm4, Tpp2, Tprg1l, Tpst2, Tra2b, Trib3, Trim63, Tspan3, Tspo, Tubb5, Twf1, Txn2, Txnl1, Txnrd1, Ube2a, Ube2b,
Ube2i, Ubqln1, Ubxn1, Ufsp2, Ugdh, Uqcc2, Uqcrc2, Uqcrfs1, Use1, Vamp3, Vamp5, Vat1, Vcan, Vcp, Vegfa, Vldlr, Vmp1, Vps29, Washc3, Wsb2, Ybx1-ps3, Ybx3, Yif1a, Ywhab, Ywhae,
Ywhag, Zfp36, Zfp622, Zfp706

Genes annotated directly: confidence 1, Array (1037):
Ckb, Zmat3, Abcc1, Ppp6c, Ide, Arl6ip6, Fbxo38, Khdrbs1, Pafah1b2, Zfp280d, Plcg1, Dtd1, Stx1a, Tep1, Polb, Pygl, Arih2, Ylpm1, Igf2, Cnppd1, Kctd15, Spp1, Mgmt, Top1, Bhlhe41,
Thop1, Atosb, Pgap2, Gsk3b, Stx4, Etfdh, Ubr1, Rgs19, Abi2, Frmd6, Parp1, Cibar1, Tbp, Cacna1a, Renbp, Phactr4, Igfbp6, Inf2, Sh2b1, Ndrg4, Medag, Eif2b5, Sds, Akap11, Zfp326,
Echs1, Atp1b2, Gpam, Pcsk6, Ndufa9, Tufm, Uchl1, Mcpt1l1, Rpa3, Ddr2, Igbp1, Psme4, Hsf1, Dpysl2, Mlst8, S100a1, Fabp6, Wbp11-2, Supv3l1, Rab14, Cpt1a, Spint2, Itgae, Arf3, Bacc1,
Pkia, Pisd, Glra1, Hsd3b7, Syt5, Asnsd1, Lpar1, Ss18, Plcb4, Dnpep, Nktr, Cyp4a1, Mtfr1, Map1a, Arfgap2, Adm, Znrf1, Mapt, Zftraf1, Nup153, Pdgfa, Ruvbl1, Svop, Cpsf7, Helz,
Alcam, Gpc3, Crot, Eif4e, Dapk3, Ptgis, Hnrnpd, Foxn3, Mrps11, Pim3, Ephx2, Acp2, Ddrgk1, Slc11a2, Slc41a2, Rev1, Cluh, Prkacb, Tyro3, Tnfrsf1a, Nkapd1, Camk1, Plaa, Dis3l2, Scarb2,
Gata6, Nxf1, Mrpl40, Txnip, Ctps2, Sorbs2, Hmga1, Nup98, Lman1, Eif2s3, Edem3, Pitpna, mt-Nd6, Map2k5, Myh3, Mat2a, Slc25a17, Lamc1, Tmpo, Zc3h4, Rbck1, Uso1, Gpalpp1, Serinc5, F1LME6_RAT,
Schip1, Add3, Psmb9, Grb2, Tgfbr3, Map2, Tns2, Ppp2r5a, Plscr3, Ssrp1, Rfx5, Tgm4, Tom1l2, Vps45, Nr1d1, Zbtb38, Ocln, Tp53, Marchf8, Fam32a, Tfrc, Gosr1, Eid1, Farsa, Trhr,
Bhlhe40, Nefh, Cat, Mydgf, Wdfy3, Pmpca, Alg10, Bak1, Guk1, Foxk2, Nr4a3, Samd4b, Aldh3a2, Amd1, Zfp697, Slc25a14, Ube2g2, Stard3, Zfp423, Fer, Mrps31, Stk39, Nat1, KACB_RAT, Klc1,
Ugt1a1, Pde4a, Apbb1, Eno2, Polr3a, Ppp1r21, Crp, Rnf4, Arfrp1, Pcmt1, Scfd1, Tnrc6b, Qdpr, Fxyd1, Pfdn2, Git1, Tvp23b, Rragb, Manea, Rabep1, Snap23, Hk2, Jup, Ndn, Pdzd11,
Ythdc1, Zmym3, Hnf4a, Gsk3a, Ptpn23, H2ax, Msn, Por, Pdcl, Rnmt, Med1, Serping1, Arl4a, Irf3, Fcgr2a, Ggh, Grb14, Ezr, Pnlip, Ormdl3, Zfp111, Parp2, Itpr3, Arpc4, Palm2akap2,
Csnk1g2, Hspa13, Slc34a1, Phrf1, Edn1, Nr4a2, Cap1, Mtfr2, Zfand6, Slc12a2, Acvrl1, Pnpo, Dgkz, Gdi2, Pde2a, Dpf1, Cngb1, Csnk1a1, Pfkfb2, Cyth2, Vgll3, Chd2, Cox4i2, Ythdf3, Eif2b2,
Dpy19l1, Chga, Pcyt2, Map6, Skic8, Cdk17, Pkn1, Csad, Plekhm2, Tcta, Ccdc124, Dgat1, Arpc5l, Gipc1, Nup50, Penk, Ugcg, Dnm1l, Synj1, Nkiras2, Serpine2, Ank3, Pdpk1, Rnase4, Fbxo22,
Ercc1, Ptprc, Kpnb1, Fgfr1, Cdk13, Mrpl50, Nfib, Sftpb, Tagln3, Tf, Nup88, Ctsc, Scamp1, Plcl1, Bin1, Aagab, Wfdc1, Pip4k2c, Ttc3, Dgka, Cacna1c, Nrdc, Ahcy, Grk6, Myrf,
Vhl, Apob, Pde7a, Prkar1b, Exoc3, Hbp1, Anapc16, Dctn1, Fam135a, Rab13, Apeh, Smad4, Cops7a, Ces1d, Abcd3, Ube2g1, Rbmx, Scp2, Prdm2, Mthfd1, Prlr, Bcat1, Cpsf4, Rab33b, Chka,
Wdr74, Pdzd4, Zfp148, RT1-S3, Ap1s1, Abhd14b, Dus1l, Ivd, Hspb6, Ppp3ca, C7h8orf33, Mpzl1, Kcna5, Rab3b, Bckdha, Mark3, Gpd2, Ntf3, Stx8, Grip2, Arl5a, Chordc1, Timm10b, Ech1, Rab7a,
Snrnp70, Fam111a, Cdipt, Dync1h1, Tbc1d2b, Nos3, Atg16l1, Mrpl45, Ccndbp1, Brap, Ets1, Ubr5, Cdc123, Mvp, Mtpn, St3gal2, Klhdc3, Ate1, Trim3, Nfyb, Coq3, Slc37a4, Cept1, Csnk1d, Kifc3,
Cdk7, Paip1, Slc16a3, Dlg1, Fbxo30, Nol3, Sys1, Endod1, Fam216a, Mogs, Idh3g, Gramd4, Exoc2, Agtr1b, Maco1, Gstk1, Pold3, Vdac1, Vegfb, Gfm1, Cd24, C1qtnf6, Ncoa4, Emc8, Got1,
Sqle, Homer1, Bdnf, Sh2b3, Ptprs, Gabrd, Ralgapa1, Pdk2, Pacs1, Acsl3, Med13l, C19h19orf53, Mycbp2, Sik2, Emb, Mdfic, Phf20, Rfc4, Ssbp1, Lgals3bp, Ltbp1, Ginm1, Strn4, Rabif, Acox1,
Ift25, Tcf3, Rrbp1, Gpr161, Pip4p1, Ppt2, Ppid, Lhcgr, Kxd1, Eif2b4, Clpb, Btd, Flot2, Snap25, Tst, Nolc1, Lrfn4, Spr, Bcl2l1, Ciao1, Tbk1, Pi4kb, Snrpb, Hsd17b10, Cnrip1,
Actn4, Gak, Mtor, Sptan1, Pak1, Rad23a, Chkb, Impa1, Gfer, Aifm1, Il4r, Crispld2, Cdk1, Ptprm, Ilkap, Nthl1, Adcy6, Pdp1, Dnajb9, Gps1, Unc50, Bet1l, Cd59b, Tent4a, Ache,
Stip1, Fasn, Bpnt1, Uck2, Igf1r, Mapk8ip1, Ptpn2, Itga8, Gnpat, Cx3cl1, Nsg1, Slc25a30, Sart3, Gtf2b, Aktip, Gdi1, Ctsk, Aebp1, Plaat3, Sirt7, Slc35a1, Dut, Ppp2r2b, Prkcb, Sptlc1,
Drd3, Idi1, Hagh, Fhip2b, Sult2a1, Taf6, Pggt1b, Stk38, Slc25a10, Igfbp2, Zswim8, Ugt2b, Wdfy1, Ppp2r3a, Pcbp4, Mtmr10, Syngr2, Scamp2, Mapre1, Ptprf, Srpk2, Anapc4, Rab11fip5, Mxi1, Rchy1,
Ngf, Gstt2, Ednrb, Cdc20, Fat1, Zfp106, Slc29a1, Ppp3r1, Slc27a1, Fyn, Rbm10, Trappc10, Rab6a, Tpd52, Mybbp1a, Eef2k, Mphosph8, Eif2d, Pet100, Nphp1, Nsdhl, Slc30a4, Cdk16, Aifm2, Atp13a1,
Rnpep, Shc2, Mx2, Pttg1, Cdo1, Ing4, Aimp2, Lep, P2rx2, Acy1, Ccnd1, Pfkm, Cyb5b, Mapkapk3, Ppp5c, Grin1, Top2a, Ephx1, Ppp1r9b, Pias2, Imp3, Pard3, Nr2f6, Mfsd12, Asl,
Gsta4, Gucy1a1, Zfp580, Tbce, Cds1, Hivep2, Arl6ip4, Gskip, Ap3m2, Ccnb1, Map3k12, Speg, Diablo, St13, Rock2, Rbfox2, Adprh, Ins2, Mpv17l, Fryl, Mms19, Zmym4, Slc7a3, Sod2, Dyrk1a,
Scd, Unc5b, Rtn1, Sirt2, Cpsf3, Gas7, Myo1e, Timm17a, Gtf3c1, Trip10, P2ry2, Paxx, Kdm3a, Il13, Cd44, Msh2, Adgrl1, Cdc34, Il12b, Asns, Ptpra, Stk25, Slc5a6, B3glct, Grin2c,
Slc16a1, Ucp2, Ptgir, Hmgb2, Nap1l4, Set, Kcnd3, Bet1, Xylt2, Plpp2, Rps6kb1, Prps2, Pdcd2, Csnk2a1, Trap1, Rhno1, Rara, Pcmtd1, Slc6a6, Kctd20, Dbp, Adam17, Nqo1, Il6st, Tcf4,
Tgfb1, Mrpl11, Tmem214, Ppp1r12a, Prkce, Lztr1, Pin1, Acsl1, Ehd4, Tmem183a, Aqr, Tnfsf13, Mcrs1, Jtb, Trappc1, Adissp, Scarb1, Anxa4, Acvr2b, Nfkb1, Gstm1, Blvra, Zdhhc5, Auh, Nf1,
Dlgap4, Ndufs7, Tmem59, Eif2ak3, Ino80e, Camkk1, Pde6d, Art2b, Rab38, Nfyc, Phb1, Pex14, Ripk3, Srpx, Hip1, LOC102546572, Pc, Nr1d2, Sos1, Tubb2b, Adgrl2, Apoc3, Vps4a, Ubac2, Dhx36,
Sdhaf2, Chchd6, Sumo1, Anp32a, Psen2, Mrto4, Xpnpep1, Cnot2, Sipa1l1, Alb, Cdc5l, Iqsec1, Nr1h2, Ric8a, Dlat, Nalcn, Kiaa0040, Kcnh3, Adarb1, Fbxw5, Pten, Ppp1r36, Cpd, Supt5h, Pias3,
Lss, Gorasp1, Arfgap1, Gata4, Stambp, Mag, Cacna1d, Inhba, Dnaja3, Hist1h2af, Nfia, Svil, Hbegf, Galt, Lin7a, Slc6a8, Prkcd, ENSRNOP00000051312, Olfm1, C1qb, Uqcc4, Kras, Acat1, Usf1, Tlcd5,
Cacnb3, Prmt7, Heatr5a, Krt10, Fggy, Tcn2, Prkar2b, Tmem126b, Nek9, Myh11, Ola1, Slc1a3, Rilpl2, Spon1, Pcmtd2, Fosl2, Prpsap2, Aldh2, Lemd2, Fntb, Atf3, Prrx1, Cd74, Bmal1, Vcf1,
Fhip2a, Bag6, Hmox2, Arf2, Dnaja4, Wiz, Pld1, Nefm, Enpp2, Ccne1, Cxxc5, Ppt1, Nectin1, Pi4ka, Slc25a20, Tango2, Pnoc, Txnrd2, Tmem69, Mpst, Sh3kbp1, Zfp64, Ankib1, Pth1r, Slc4a7,
Arhgap28, Alox15, Fabp3, Rpl30, Akap1, Gon7, Gpc1, Ptgs2, Vps33b, Hk1, Atp6v0a1, Smc1a, Nr2f1, Aftph, Klhl22, Snn, Unc119, Ero1b, Ddx50, Mgat2, Boc, Ghrh, Svbp, Cby1, Stx12,
Tatdn2, Tubgcp4, Ap1b1, Cnksr2, Sprr1a, Clip2, Agxt, Dpp3, Mrps6, Polr3k, Stk24, Rhoxf5, Yipf3, Picalm, Gfap, Rb1, Casp3, Glg1, Il1r1, Ralgds, Thra, Ddx39a, Mrps14, Cox6c, Mecr,
Casp2, Champ1, Pigf, Man2c1, Mrpl58, Hacd3, Ppp1r10, Apoe, Trappc6b, Hax1, Zranb2, Xrn2, Trim8, Dbnl, Fah, Ankfy1, Eed, Tubb4b, Hras, Plekha1, Ppard, LOC100360507, Crem, Bmyc, Aard,
Rab12, Fmc1, Gtf2f2, Coxfa4l2, Vars1, Hsd11b1, Vps33a, Slc8a1, Mrpl24, Magt1, Ppox, Pip5k1c, Srd5a3, Hmgcl, Scn1b, Ghr, Rprd2, Apba3, Adap1, Nat2, Ptn, Stat1, Hiat1-ps1, Med6, Sirpa,
Eif2ak2, Bloc1s2, Prkaca, Mcm6, Atp1a2, Kif3c, Ormdl2, Mras, Phldb1, Pex2, Gnrh1, Fkbp3, Ncbp2, Trim32, Aco1, Hspa4, Pdyn, Pfkfb1, Gria1, Igf2r, Plekho1, Cbfa2t2, Asah1, Kif13a, Dnm1,
Nbl1, Sord, Mrpl44, Itga7, Mafk, Bicd2, Spink8, Ppa2, Tubg1, Ube2j2, Cnksr3, Dhcr7, Plaur, Ltbp2, Gamt, Sqstm1, Cyp27a1, Jak2, Plpp3, Nptn, Gls, Plec, Ptpmt1, C7h22orf23, Papss2,
Purb, Scaf4, Mrpl38, Bud13, Rab4b, Akap8, Ppif, Eaf1, Hsd17b8, Mapkapk2, Dnm2, Cpt2, R3hcc1, Ptgs1, Ankrd24, Bpifa2f, Gss, Lamb2, Golgb1, Dnaaf9, Hdhd2, Cxcl2, Dab2, Bmp6, Alpl,
Slc4a2, Hmgcr, Man1a1, C9h2orf69, Nup54, Prim1, Timm29, Ift46, Atp6v1c1, Evl, Hnf1a, Naa15, Pfkl, Cp, Rab5b, Gabbr1, C3, Rpap2, Nr3c1-2, Arhgap1, Gosr2, Tpd52l2, Gusb, Vezf1, Nexn,
C4h2orf68, Pxn, Il1b, Dpm2, Aldoc, B4galt1, Sigmar1, Nop58, Pcsk7, Pex6, Ece1, Nae1

Genes annotated directly: confidence 0, Array (923):
A0A0G2JT44_RAT, A0A0G2K8X5_RAT, A2m, Aadat, Abat, Abcb6, Abcc8, Abcc9, Abhd13, Abtb2, Acadm, Acads, Acadvl, Accs, Ackr5, Acot2, Acp3, Acsm3, Actr2, Acvr1, Acvr1c, Acvr2a, Adcy2, Adcy3, Adcy4,
Adcyap1, Adcyap1r1, Adgrl3, Adk, Adra2a, Adrb2, Afdn, Afp, Aggf1, Agt, Agtr2, Ahr, Ahsg, Aif1, Ak1, Ak4, Akr1c14, Akr1c3l1, Akr1d1, Akt3, Alad, Aldh1a2, Aldob, Alpi, Amacr,
Ambp, Amelx, Ampd1, Anapc15, Anpep, Anxa3, Anxa7, Ap3m1, Ap4s1, Apc, Apmap, Apol3l1, Araf, Arc, Arhgap25, Arhgef4, Arhgef7, Arl10, Arl2, Armc6, Arnt, Arnt2, Arpp21, Arr3, Arrb2,
Arrdc1, Asf1b, Asgr1, Asic1, Asic2, Asmt, Atf2, Atg13, Atic, Atp12a, Atp1a3, Atp2a3, Atp2b1, Atp2b2, Atp2b3, Atp2b4, Atp2c1, Atp4a, Atp6v1b2, Atp9a, Atxn3, Avp, Avpr2, Azgp1, B4galt6,
Bckdhb, Bcl2, Bcl2l11, Bcl2l2, Bdh1, Begain, Bend3, Bid, Bmp2, Bmp3, Bmp4, Bmpr1a, Bok, Bpifa2, Bub1b, C1qc, C4bpb, C8b, C8h15orf61, C9h6orf141, Ca2, Ca4, Cabp1, Cacnb2, Calb1,
Calca, Calml4, Camk2b, Camk4, Camkv, Camlg, Capn3, Capn8, Casp1, Casp6, Cav3, Cblif, Cbx5, Ccdc141, Ccdc88c, Cckar, Cckbr, Ccl11, Ccl3, Ccnc, Cd14, Cd1d1, Cd38, Cd3g, Cd5,
Cd52, Cd53, Cd55, Cd79b, Cd86, Cdc25b, Cdc42bpa, Cdc42bpb, Cdh17, Cdh22, Cdh8, Cdk18, Cdk5, Celf2, Celsr3, Cenatac, Cep104, Ces1c, Cfp, Cgm4, Cgref1, Cgrrf1, Chd6, Chdh, Chn1,
Chn2, Chp1, Chrm1, Chrm2, Chrm3, Chrm5, Chrna4, Chrna7, Chrnb4, Chst10, Ciapin1, Cilk1, Cipc, Cit, Ckmt1, Clba1, Clcn3, Cldn7, Clu, Cmc2, Cmss1, Cnga1, Cnga3, Cnnm4, Cntfr,
Cntn4, Col2a1, Col8a1, Cox6a2, Cox8b, Cpg1, Cplx1, Cps1, Cpsf2, Cpt1b, Cptp, Cpz, Creb1, Creg1, Crhbp, Crhr1, Crlf2, Crppa, Cryba1, Crygd, Cs, Csdc2, Csn3, Cspg5, Cspp1,
Cst8, Cth, Cul2, Cux1, Cxcr4, Cyp17a1, Cyp1a1, Cyp1a2, Cyp24a1, Cyp26b1, Cyp2b3, Cyp2c11, Cyp2c13, Cyp2c23, Cyp2c6, Cyp2d4, Cyp2e1, Cyp2g1, Cyp4a8, Cyp4f17, Cyp4f6, Cyp7a1, Cyp7b1, Deaf1, Defb1,
Dgcr6, Dgkg, Dgkh, Dglucy, Dhfr, Dhrs7b, Dlg2, Dlg4, Dlgap1, Dmac2, Dnajb5, Dnase1, Dnm3, Dnmt1, Dock8, Dock9, Dpep1, Dpp4, Dpyd, Dpys, Dspp, Dtd2, Dync1i1, Dzip3, Ebf1,
Efemp1, Efna1, Egln3, Egr4, Elavl4, Elp4-ps1, Emp1, Enpp3, Ensa, Entpd2, Epb41, Erbb3, Erbb4, Ercc8, Esrra, Eva1a, Evi5, Exoc7, Exosc9, F10, F1LVL9_RAT, F1M7Z6_RAT, F2, Faah, Fabp7,
Fam219b, Fam241b, Fance, Fas, Fbxo2, Fbxo21, Fcer1a, Fdxr, Fen1, Fez2, Fga, Fgb, Fgf9, Fgfbp3, Fgfr1op2, Fgfr2, Fgg, Fkbp1b, Fmod, Fn3k, Folh1, Fra10ac1, Frk, Frmd5, Fshr,
Fut1, Fut2, Gabbr2, Gabra1, Gabra2, Gabra4, Gabra5, Gabrb2, Gabre, Gabrg2, Gale, Galnt1, Gbp2, Gch1, Gchfr, Gclc, Gfra2, Ggt1, Ghsr, Gip, Gja5, Gk, Glmn, Glp1r, Gls2,
Gmfb, Gna12, Gnao1, Gnaz, Gnb5, Gne, Gng7, Gnmt, Gnrhr, Golga2, Gpc2, Gphn, Gpr15lg, Gria2, Gria3, Gria4, Grik2, Grik4, Grin2a, Grin3a, Grk2, Grk5, Grm1, Grm7, Grpca,
Gse1, Gsr, Gsta3, Guca2b, Gulp1, Gzmbl2, Hal, Hand2, Hba-a2, Hbb-b1, Hbe2, Hfe, Hgf, Hif1a, Hint1, Hipk3, Hivep1, Hmgcs2, Hnmt, Hoga1, Homer2, Hook1, Hpca, Hpcal1, Hpcal4,
Hpd, Hsd3b5, Hspa2, Hspb2, Htr2a, Htr2c, Htr3a, Htr4, Htr7, Htt, Hyal2, Ifitm10, Ifnar1, Ifngr1, Igfbp5, Igll1, Igsf6, Il10, Il18, Il1a, Il1rap, Il3, Il4, Il6r, Ina,
Inpp4a, Insrr, Ints13, Irf7, Irgq, Irs2, Isl1, Isoc2b, Itgb7, Itpka, Jag2, Jak1, Jund, Kalrn, Kat5, Kbtbd12, Kcna1, Kcna2, Kcna4, Kcnab1, Kcnab2, Kcnc2, Kcnc3, Kcnh2, Kcnj1,
Kcnj11, Kcnj13, Kcnj14, Kcnj15, Kcnj16, Kcnj3, Kcnj4, Kcnk3, Kcnma1, Kcnmb1, Kcnn2, Kcnq3, Kdr, Kit, Kitlg, Klhl41, Klrb1a, Krt18, Kyat1, L1cam, Laptm4a, Lbr, Ldb3, Ldlr, Lenep,
Leo1, Lepr, Lgals9, Lhb, Lhx2, Limk1, Limk2, Lmnb1, LOC103689933, Lrch4, Lrp2, Lrp3, Lrwd1, Lsamp, Lta, Ly6c, Lyn, Lysmd4, M0R6H0_RAT, M0RCC9_RAT, Madd, Mal, Man2a1, Map1b, Map3k3,
Map4k1, Map4k4, Mapk1, Mapk12, Mapk8ip2, Max, Maz, Mbl1, Mbtps2, Mcm5, Mcm7, Med25, Med4, Mep1a, Met, Mfsd6, Mgll, Mgst2, Mims1, Mios, Mkrn2, Mllt10, Mllt3, Mme, Mmp11,
Mmp12, Mmp16, Mobp, Mpdz, Mpi, Ms4a2, Msx1, Mtr, Mtrf1l, Muc2, Mvd, Mvk, Mxd4, Mybph, Myh7, Myh9, Myl1, Myl2, Myl7, Mylk2, Myo1b, Myo1c, Myog, Myt1l, Naga,
Ncaph2, Ncs1, Ndrg3, Ndufs1, Neo1, Neurl3, Nfasc, Ngfr, Nipbl, Nln, Nlrp6, Nme6, Nog, Nos1, Nos1ap, Nos2, Notch1, Nppc, Npr1, Npr2, Npr3, Nptx1, Npy, Nr0b2, Nr2f2,
Nr3c2, Nrbp1, Nrk, Nsf, Nubpl, Nup107, Nvl, Nxt1, Odf2, Olr59, Oprm1, Or10al7, Or4c52, Osbpl2, Otc, Oxnad1, Oxr1, P22k15, P2rx3, P2rx4, Pacsin2, Padi2, Padi4, Pafah1b3, Pak3,
Pank2, Paqr3, Patj, Pax4, Pbsn, Pcca, Pcm1, Pcp4, Pcsk2, Pcsk5, Pde1b, Pde4d, Pdhx, Pdlim4, Pdp2, Per2, Pex11a, Pfkfb3, Pfkfb4, Pgr, Phaf1, Phf12, Phf3, Phkg1, Pigl,
Pik3cd, Pik3ip1, Pik3r1, Pik3r2, Pitx2, Pla1a, Pla2g5, Plagl1, Plcb1, Plcb3, Plcd1, Pld2, Pln, Plp1, Pnck, Pnn, Pon1, Ppig, Ppip5k2, Ppp1r13l, Ppp1r16b, Ppp1r1a, Ppp1r2, Ppp1r9a, Ppp2r2c,
Ppp3cb, Prim2, Prkaa2, Prkab1, Prkcz, Prkd3, Prl, Prl8a4, Prl8a7, Prm2, Prodh2, Prpmp5, Prrg1, Prss8, Prune2, Prx, Psip1, Psmd10, Ptger3, Ptgfr, Ptgr1, Ptk2b, Ptpn11, Ptpn21, Ptpn3,
Ptpn6, Ptpre, Ptpro, Ptprz1, Pts, Pvr, Pxmp2, Pygm, Pzp2, Qpct, Rab3c, Rab3ip, Rab4a, Rab8a, Rab8b, Rabep2, Rad51ap1, Ranbp3, Rapgef4, Rasa1, Rasa2, Rasgrp1, Rasl11a, Rassf2, Rassf5,
Rbl2, Rbp4, Reg1a, Resp18, Ret, Rfc1, Rfk, Rgn, Rgs14, Rgs4, Rgs8, Rictor, Rida, Rims1, Rnase3, Rnaseh2a, Rnf157, Rock1, Rom1, Rpa2, Rph3al, Rsad2, Rsph1, RT1-Ba, RT1-M3-1,
Rxrg, S100g, S1pr1, S1pr2, Sack1f, Safb, Sardh, Scaf1, Scaf8, Scfd2, Scg2, Scg5, Scgb1c1, Scgb1d2, Scgb1d4, Scly, Scn3a, Scn4a, Scn7a, Scn8a, Scn9a, Sdc3, Sema6b, Semg1, Septin4,
Septin8, Serpina1, Sgk1, Sgta, Sh3gl1, Sh3gl2, Shank1, Shank2, Si, Skic2, Slbp, Slc10a2, Slc12a7, Slc13a2, Slc14a1, Slc14a2, Slc15a1, Slc15a4, Slc16a7, Slc17a1, Slc19a1, Slc1a1, Slc1a2, Slc1a6, Slc22a1,
Slc22a18, Slc22a3, Slc24a2, Slc25a26, Slc27a2, Slc28a2, Slc2a2, Slc2a5, Slc30a2, Slc35f6, Slc41a3, Slc4a1, Slc6a1, Slc6a3, Slc6a5, Slc6a9, Slc9a1, Slc9a2, Slco1a2, Slco2a1, Slfn2, Slfn5, Slit1, Slk, Slx9,
Smad1, Smarca4, Smc3, Smcp, Smim12, Smim13, Smyd5, Snap29, Sncb, Socs7, Sox13, Spam1, Spire1, Spop, Spp2, Sptbn2, Srd5a1, Ssbp2, Sstr4, St3gal5, St6galnac3, Stard8, Stat2, Stat5a, Stk10,
Sts, Stx1b, Stx7, Stxbp1, Sult1a1, Sycn, Syk, Syn2, Syngr1, Synj2, Syp, Syt11, Syt3, Syt4, Tac1, Tacr3, Taf9b, Tardbp, Tbxa2r, Tcf12, Tcp11l2, Tef, Tesc, Tg, Tgfa,
Tgfbr2, Tgoln2, Thrsp, Tjp2, Tlr4, Tmem101, Tmem120a, Tmem205, Tmem255b, Tmem53, Tmod2, Tmt1b, Tnc, Tnf, Tnfrsf21, Tnni3, Tnr, Tns1, Tpo, Trappc3, Trh, Trpc1, Tsc2, Tshr, Tspan17,
Ttr, Tuba4a, Tulp1, Txnl4b, Ube2e3, Ube2h, Ube2q2, Ubtf, Ucp3, Ugt2b35, Ulk2, Uox, Urgcp, Urod, Usp19, Vamp1, Vamp2, Vav2, Vcam1, Vegfd, Vgf, Vipr1, Vom1r97, Vom2r53, Vom2r75,
Vps26a, Vps39, Vwf, Wasl, Wbp4, Wdpcp, Wipf3, Wt1, Xrcc5, Xtbd1, Ykt6, Zc3hc1, Zcchc8, Zeb1, Zfp180, Zfp386, Zfp426, Zfp496, Zfp692, Zfp775, Zhx2, Zp2, Zup1

Genes annotated directly: confidence 3, Array (184):
Hspb1, Rps18, ENSRNOP00000040703, S100a10, Atp5f1b, Ywhaq, Loxl1, Rpl26, Rps2, Akr1a1, Ssr4, Pam, Nfkbia, Btg1, Rpsa, Tmed2, Timp2, Col5a2, Arf4, Lrrc59, Calr, Plod2, Rpl18, Eif4g2, Eef1g,
Rpl31, Col3a1, Rps8, Ccl2, Rplp0, Rpl7a-2, Mthfr, Rps6, Psma2, Naca, Anxa2, Rps16, Timp1, Rpl10a, Nme2, Rpl35, Fn1, Prdx6, Id3, Rpl19, P4ha1, Rpl22, Zfp36l1, Tagln, Cyp1b1,
Tmsb10, Myl9, Rps3, Cox6a1, Oaz1, Rps13, Pdia6, Hsp90ab1, Rpl36, Ptma, Ppial4d, Tpm2, Col1a1, Fkbp1a, Rack1-2, Cox8a, Psap, Rpl9, Tpm1, Ndufb8, Gapdh, Serpinh1, Cox4i1, Rps11, Rpl4,
Gnas, Rps15, Myl12a, Rps25, Rpl17-2, Atp5f1e, Psmb5, Eef1a1, Sparc, Oaz2, Litaf, Rps3a, Bgn, Rpl15, Calu, Postn, Actc1, Tsc22d1, Hsp90b1, Fstl1, Rpl11, Tmsb4x, Rpl18a, Tgfb3, Rps23,
Cox5a, Me1, Rpl29, Rpl32, Klf4, Cd81, Rpl5, Pebp1, Aprt, mt-Nd2, Ywhah, Rpl3, Rps5, Rpl6-ps1, Canx, P4hb, Pgk1, Ywhaz, App, Rpl24, Vim, Actb, Fdps, Rps27l, Slc25a4,
Tuba1a, Cdc42, mt-Co2, mt-Nd4, Atp5po, Uba52, LOC102555453, Ppib, Rps4x, Rpl37l1, Hspe1, Cxcl1, Aldoa, Gpx1, Pmp22, Csrp1, Eef2, Hspd1, Gnai2, Lox, Rpl13, Pmepa1, Rpl23a, Rpl27, mt-Co1,
Anxa1, mt-Cytb, Mdh2, Hnrnpa2b1, Rpl14, Itgb1, Cryab, LOC687780-2, Eno1, Tomm20, Irf1, Rpl13a, Arpc1b, Hes1, Rplp2, LOC100910336, Psmb4, Eif4ebp1, Rps7, Col1a2, Rpl23, Lgals1, Egr1, Mprip, Pgam1,
Ldha, Npm1, Mgp, Rpl27a, Fos, Hspa5, Rpl8, Sec61b, Atp6v0c

Term: endothelial cell
The main type of cell found in the inside lining of blood vessels, lymph vessels, and the heart.
Identifier: BTO:0001176
Parent terms: part of endothelium; part of heart; part of blood vessel endothelium
